SKP2 (S-phase kinase associated protein 2)
Homo sapiens, ChIP-Atlas target genes

Method: ChIP-seq peaks within 1 kb of the transcription start site, averaged over public experiments; at most 1,000 genes are listed

Genes ranked by mean peak score (1000):
TMEM278, MTRNR2L2, LIM2, C9orf152, SPACA3, SIGLEC1, MTRNR2L8, NAP1L5, ATP1A2, DCUN1D4, C2CD2, PTAFR, ABAT, ARHGEF15, PTP4A2, THOC3, TDRD12, ZNF841, SPRED3, DLG4, AZU1, SYCE3, SIGIRR, GZMM, CST3,
FGD3, KLK14, CPN2, MLF1, ZNF611, LCK, CEP72, LRCOL1, PSCA, SYT3, PALM3, ITGB2, SMURF1, HK1, ZNF808, ZNF765-ZNF761, ZNF765, PAGR1, ADGRB1, ACTN4, TAS1R2, RUNX1T1, ARSA, DNAJB8, OLFM2,
CIC, OXR1, HTR1A, DNMT3L, CTTN, ZNF300, C19orf81, MAGEC3, ZNF761, PRKAG3, CA11, FBXO46, PPP1R1B, ODAD1, ABCC12, ZNF836, LRRC42, IQCF5, IFT25, ZNF630, KAT6B, GMPPA, OTOP2, NXNL2, MYL3,
ZNF565, ZNF146, RNASE7, RUFY4, DEDD, DGKA, ASB2, CLPP, TSKS, FAM168A, STRBP, ALOX12B, GUK1, PAX2, RAB7B, CHRNA7, UBE2QL1, HDHD3, EDF1, ALOX15B, CYP4F11, ARHGAP27, ILRUN, ATP1A3, CAMK1,
FREM1, TMEM119, B3GNT8, TFDP1, CALN1, TPPP3, PLPPR2, MARS1, ARHGAP9, POTEE, GPSM3, WDR37, GALP, ERFL, SF3B6, FAM228B, AURKC, DCST2, DCST1, LINGO1, MARVELD3, PKD2L1, GGT5, THY1, IGFL1,
HIRIP3, NPHS1, ANKRD35, DLGAP3, IL17B, KLHL26, CD300LF, KISS1, SGCA, LY6G5C, TNFSF8, CCDC187, SMARCD3, YLPM1, GET4, ZNF701, IFNL2, CD68, IL11, F7, ACTR3C, ARHGAP22, ZNF239, CHMP4B, YPEL4,
UBXN6, RAP1GAP2, C3orf70, CTF1, ITGAD, TMEM114, EMC9, STXBP1, ATP2C2, RBSN, LGALS13, CTAG2, CYSLTR2, IQUB, SNURF, SNRPN, NFASC, FAM117A, SPRED1, POTEF, KCNJ14, DPP6, KIF2B, BEGAIN, PPIP5K1,
KCNQ1, IFNL3, SLC15A3, LRRC55, MMP9, HPN, SNAP47, JMJD4, PCGF2, EMID1, MAP3K19, LCNL1, TRO, SYP, PLEC, APOBR, OTOG, PTPRU, ZNF415, FGD2, ZNF83, NPTN, LOXHD1, GMEB2, HAS1,
MEF2B, CUX2, TSPAN1, PIK3R3, IGSF9, SEMA5B, MICOS13, HSD11B1L, ZNF888, DCHS1, MB, ERICH4, ZNF665, LCN6, CHRNA10, ACP4, PLEKHA6, LMTK3, FRMD1, ATP1A4, RAMP3, CIPC, LOC102725023, KIR2DS2, KIR2DL3,
KIR2DL2, KIR2DL1, SYNC, OR4M1, ZNF383, GNG7, SLC1A6, ZSCAN20, ZNF579, CADM4, ZNFX1, SULT2B1, PGLYRP4, ZNF71, THRA, SNX32, EML2, MS4A10, CRADD, CATSPERG, EPB42, NLGN3, KLC3, FAM135B, EGFLAM,
GRIK5, ERRFI1, CRTAM, TNN, ZNF260, GPRASP3, BBC3, USP17L5, USP17L30, USP17L29, USP17L28, USP17L27, USP17L26, USP17L25, USP17L24, KRTAP10-1, ZNF525, CD44, PPP2R5E, GRAMD1B, MUC4, FBXO24, CST2, CABIN1, SLC25A12,
CPE, QTGAL, CALHM1, ZNF77, ELFN2, WSB2, CELF6, ACY3, RAB8B, USP49, OPRL1, CORO2B, PRKCD, KAZALD1, IFNL1, CD300C, ZNF600, GRB10, FAM178B, ERICH5, ARFGEF2, NBEAL2, ASB10, EFNA1, RGPD2,
RGPD1, LRRC4B, DENND1C, TMEM89, WFDC9, BEST2, APOC4, PTGIR, CNTNAP4, OR1L4, ZNF385A, OPN4, DDR1, ADAMTS10, ZFP37, CST4, UPF2, SPACA5B, SSTR3, PPP3R2, SAMD4A, SLC12A5, UBAP1, VKORC1, TICAM1,
CTSH, PLK5, PITRM1, IL7, ZNF850, CYP2A13, TMEM91, ZSCAN18, MTCH1, SEPTIN3, CPNE6, SULF1, CSRNP1, SLC5A1, RPH3A, TDRD15, CLEC11A, NYAP1, ATP9A, SPDYE16, ZW10, CATSPER1, ZNF527, FBXW4, LFNG,
HHIPL2, SERPINF2, SCARB1, MEF2C, LHX6, KRT1, BAHD1, RNF175, PRELP, B4GALT5, SEMA3F, LY6E, C5orf63, NSD3, TTBK1, OR10K1, SHISAL2A, PPP2R2C, EPG5, PDE2A, IGSF21, GCKR, NECAB2, SPSB1, EFHC1,
LOXL3, TNIP2, SPIB, DEFB119, BLTP3A, EXOC3L2, LYPD5, BAGE4, BAGE3, BAGE, SP7, PPARGC1B, GHSR, C1orf167, LARGE1, DEFB116, PTGIS, SH3KBP1, BST1, SPACA6, CHMP5, BAG1, ASIC2, ZNF732, TNXB,
ZNF331, SLURP1, TLCD3B, SLC8A2, WDR83, TCP10L, MAN2B1, SLCO2B1, RFPL2, RAB5B, OR1I1, FLT3LG, WFDC8, OR10H1, ZSCAN4, CCL22, KRT77, HHIPL1, CCL19, SFTPC, REM2, LBX2, ANKRD36B, FRMD4A, CLDN9,
SYNGAP1, OPCML, SCAMP5, STBD1, SH3BP5L, NOD2, EEF1AKMT2, CCDC181, ZNF571, ZNF540, SDCBP2, MEF2D, ARHGAP25, SMG7, OR1N2, LOC112577516, GDF6, ASPDH, ZNF28, B4GALNT2, RND2, CST1, FBLN2, CALB1, OR6J1,
EPN3, AWAT1, LOC112268355, KIR3DS1, KIR3DL1, VILL, SPDYE4, MACROH2A1, ASTL, GIPR, CEP192, RASD2, MAGEA4, C18orf63, USB1, UBAP2L, TMEM248, LTAP1, SCGB1A1, CSF2RA, RGS8, PLXNB1, SEMA3G, PPFIA4, ATP6V1G2,
SP6, SFXN5, APEX2, ARID3C, TSEN2, MEGF10, ISLR2, CHUK, AMMECR1L, CCDC33, LRRC4C, LIN52, ALDH6A1, VAMP4, PHKG2, KRT14, KRT13, CASC3, JPH4, TPM4, TMEM178A, MAGEA1, PPP1R18, KCNV1, BLOC1S2,
TREML2, PPAN-P2RY11, PPAN, VSIG10L, GNG14, MYCBP2, ARHGAP30, PLEKHG5, NFILZ, LSAMP, GLI2, DHX15, ARHGAP33, CSF2RB, ATP6V0A4, KLK6, TMEM204, RAET1L, PHOX2A, MBD1, GARIN6, CRB2, ZNF829, ZNF568, SPEM3,
LMAN1L, NDNF, PIANP, FAM3D, CIRBP, OR8A1, IL2RB, H2BC1, H2AC1, FAF2, EPB41L1, CA14, ANP32CP, PRSS33, HIF3A, GLTP, RPL36, KRTAP10-10, FAM221B, EPHA4, ENPEP, SASH3, PJA1, ELOF1, NFE2,
MARCHF4, GNG8, RNF222, MOB3C, SBSN, SBK3, LUZP2, ZFHX4, TMEM14A, RTN4, KCNAB2, TMEM151A, PRKAR1B, ATP13A2, DPF1, KRTAP10-9, ENPP7, SV2A, DMBT1, MCRIP1, LTA4H, DOK4, TIMP4, SYNGR4, ZNF790,
ZNF345, IL34, SPMAP1, AP2B1, TBXA2R, RPL29, RNF220, RND3, MSRB2, SNX8, LHFPL4, ZNF207, SLX1B, SLX1A, RBP5, PROC, BOLA2B, ARHGEF1, CEACAM18, PDE4A, SH2D4B, CPT1B, MOSMO, BPIFB1, PPP1R11,
MICA, LRRC18, LGALS14, CPZ, ARHGAP11A-SCG5, ARHGAP11A, ZDHHC12, OR2T8, SLIT1, CFAP58, ABRA, BOLA3, KIR2DS4, WBP1L, KCNA2, DMRTC1, CRLF3, ZDHHC6, VTI1A, SGK2, RAB3B, MXRA8, ANKRD62, GNAI2, CCDC88B,
KNCN, NEUROD2, KCTD2, ATP5PD, ADD3, RAB40C, SLURP2, SLC22A13, YJU2, PPP1R12A, CPT2, VXN, MAGED2, GPKOW, ANKRD36, TBCCD1, MAPK15, DNAJB11, ZNF566, PNPO, KRTAP10-12, NKX2-6, KRTAP10-6, PPARD, OR4D6,
CELF2, NPEPL1, MFAP4, TNP2, GAL3ST4, SYTL1, ZNF468, CDH24, DIP2C-AS1, PTMS, OR2G3, MGLL, GABRA4, PSMB6, FIZ1, UBE3B, TRPV4, TEX51, KCNQ4, CSRNP2, HOXB1, SIGLEC7, CASP7, SST, SOX2,
SIRT2, NFKBIB, FBN3, CSPP1, ZNF513, TNFRSF8, ADAMTS9, SPATA19, TSPO2, SYT8, CCDC120, ZNF610, METTL1, EEF1AKMT3, PROCR, NMNAT2, WFDC5, SYBU, LUZP4, ICAM3, GGACT, DIABLO, DGKZ, USP17L18, USP17L11,
PHB1, CNKSR3, CD300A, BRSK1, AFF3, CAMLG, C5orf15, LOC112267881, TOMM40L, SORCS1, SLC6A6, LLGL1, FCRL1, TSPOAP1, SPIN2A, PDCL, MYBBP1A, ANKRD17, ZBTB7C, SPRR2G, PRR30, OR10AD1, BOC, TAPBPL, PTDSS1,
PRPF40A, MTERF3, COL14A1, BTRC, YIPF3, STT3A, POLR1C, LRRC31, KCNH2, SYCN, SEPTIN4, KIF21B, DNAJB5, GDPD3, PCDH8, OR51F2, LGR6, APC2, SLC17A1, PRSS16, LPAR5, GP1BA, TMEM86B, TAAR5, SMARCA4,
PRAF2, MYO9B, HAUS8, COQ10A, BRPF1, TTLL8, SLC4A2, GARIN3, CDK5, TWNK, NCR2, MRPL43, DBH, VPS37B, RTN3, PDE4C, LPCAT2, IL15RA, DBNDD1, ZNF471, H1-8, BOLA2-SMG1P6, NFKBIL1, MEIS3, EPHA8,
SAP30L, FYN, COL4A2-AS2, CAMTA2, C1QTNF2, SCN5A, TOR1A, RAB13, NUMBL, CYP2A6, CRYBB1, CDKL2, CA9, SEMA4A, RGL2, OR10H4, NHLH1, TGM2, DMAP1, ACR, WNT5A, TYROBP, ZNF358, STPG4, LGALS7,
DNAJA4, DLL3, BMPR1B, TM9SF4, SYNE3, CTCFL, ANP32D, SFTPB, ATP6V1C1, PEMT, PADI2, DBF4B, MED27, MAP7, FCER2, DPP8, DEFB4B, ALOX15, ADGRG7, PODNL1, LSM12, CLDN7, RAD54L2, PNKD, GAL3ST3,
FSCN3, ODAD2, AAMP, APBA1, HSPB2, CRYAB, SAE1, NKPD1, COL27A1, SSUH2, IGFBP6, SYT13, PRRT4, OR5C1, HPS6, OR7A17, GJB1, OR2T6, ZNF585B, SCRT2, GLMP, ZNF445, WFIKKN2, THOC7, CDK5RAP3,
ATXN7, APOL1, TTC36, TMEM25, THPO, CHRD, XCR1, TREM2, SLC67A1, NDRG1, KIR3DL3, KIR2DS5, KIR2DS3, HSCB, EIF3K, CHEK2, SIRPD, NLRC5, ABHD14B, ABHD14A-ACY1, ABHD14A, VANGL1, SFN, SEC14L5, PLEKHB1,
GAP43, EVI5L, SELENBP1, MKLN1, LRRC3B, HIPK4, GRIN2C, FIGNL2, CIB3, CABP5, AUNIP, TACR3, FXYD3, EIF2AK2, DBN1, IFT38, SELENOF, HS2ST1, CEACAM16, GFI1, EFCAB8, TBKBP1, SLC25A42, PIDD1, ELAVL2,
EGLN2, SNPH, PNOC, HAPLN4, TNF, TLK1, OR51S1, CYB5R4, PNPLA8, LRRC61, HNRNPD, GABRA1, FHIP1B, ERCC4, C11orf91, TMEM132B, OR1E3, NOX5, NKD1, LBHD2, FADS2, FADS1, FABP6, DNHD1, CALML3,
SPMIP6, ADGRG1, RPS6KA1, DYNLRB2, CFAP43, FGFR2, ATXN7L2, TNFSF12-TNFSF13, TNFSF12, NRGN, GPLD1, SPATA31F1, RBP2, MXI1, MAP3K12, LINC01638, IFITM10, FAM89A, CRCP, SKAP2, SHOC1, SEPTIN9, RNF181, PRSS36, DIP2C,
ACHE, NUDT16, CFAP144, TAPBP, CXorf51B, CXorf51A, TRIM7, TRIM52, MARCKS, IL17D, CDC42BPG, WNT10B, PGC, GCNA, DPY19L4, DEFB4A, CLIC1, CD33, OR6V1, KRTAP10-3, FOXP3, BPIFB2, VTN, SAPCD1, MEOX2,
GRK7, GGTLC2, GBX1, FCHO1, AXL, ABCG8, ZNF557, STMN2, PRLH, MIP, CD27, SLC52A2, NUP133, NIF3L1, FBXL6, CDC42EP5, VSTM5, OR10Q1, EIF4B, CSF3R, CASP14, ABHD1, EXT1, CAPN3, ZNF41
